Gene list: adenylate cyclase-inhibiting G-protein coupled receptor signaling pathway (GO:0007193)
Species: Caenorhabditis elegans
Database: WormEnrichr library Coexpression Predicted GO Biological Process 2018
Set type: genes predicted for the term from their co-expression with genes already linked to it

Genes (200):
aat-5, abts-3, acr-12, acr-19, acr-2, acy-1, acy-2, aex-3, aex-6, amt-3, avr-14, bug-1, cab-1, cal-4, camt-1, cat-1, ccb-1, cdka-1, ceh-23, ceh-24, cha-1, cho-1, ckk-1, ckr-2, cle-1,
clip-1, cmk-1, cpna-4, cpna-5, cwp-5, daf-37, daf-38, daf-5, dgk-1, dkf-2, dop-1, dop-2, dop-3, dop-5, dyn-1, eat-4, egl-2, egl-21, egl-23, egl-3, egl-36, egl-47, egl-8, F10E7.9, F21D12.3,
F54C9.7, flp-1, flp-12, flp-18, flp-7, flp-9, gar-1, gar-2, gbb-1, gbb-2, gcy-15, glc-3, glr-1, glr-3, glr-5, gnrr-4, gpa-14, gpa-2, gpa-3, gpa-7, gpcp-1, grk-2, hif-1, ida-1, irk-1,
jnk-1, jph-1, K09E9.4, K11H12.9, kcc-2, kcnl-2, kin-1, kin-2, klu-1, klu-2, kvs-1, lgc-30, lgc-37, lgc-38, lgc-39, lgc-4, lgc-41, lgc-46, lgc-50, lgc-56, lgc-57, lgc-58, lite-1, lron-14, M03C11.1,
madd-4, marc-5, mec-1, mec-18, mec-2, mec-4, mec-7, mec-9, mef-2, mgl-2, mgl-3, mod-1, nac-3, nca-2, ncx-4, nhr-6, nlp-1, nlp-14, nmr-1, npr-16, npr-18, npr-27, npr-28, npr-3, npr-4,
odr-10, olrn-1, pde-1, pde-3, pde-4, pdfr-1, plc-1, ptl-1, qui-1, rab-3, rab-37, rbf-1, rga-6, rimb-1, sad-1, saeg-1, sbt-1, scd-2, ser-2, ser-3, ser-4, ser-7, slo-2, snet-1, sng-1,
snn-1, snt-1, snt-3, snt-4, snt-5, snt-7, sol-1, sta-1, sulp-1, syd-1, tag-180, tax-6, tbc-16, tbc-18, tbc-8, tig-2, tom-1, tpa-1, trk-1, trp-1, trp-2, twk-17, twk-29, twk-43, twk-7,
tyra-2, tyra-3, ubc-17, ubc-21, unc-10, unc-103, unc-104, unc-13, unc-14, unc-17, unc-18, unc-2, unc-25, unc-31, unc-36, unc-41, unc-43, unc-47, unc-58, unc-64, unc-7, unc-77, unc-79, unc-80, unc-9
